Transcription factor: Vax2 (ventral anterior homeobox 2)
Species: Mus musculus
Database: TFLink, small-scale evidence

Targets (1):
- Pax6 (paired box 6): inferred by curator [TRRUST]; PMID 29087512, 17043310
